# Short rib-polydactyly syndrome, Majewski type

Organism: Homo sapiens
Source: Orphanet rare diseases and associated genes

A rare ciliopathy with major skeletal involvement characterized by a hypoplastic thorax with short ribs and protuberant abdomen, micromelia with particularly short tibiae with ovoid configuration, pre- and postaxial polydactyly, brachydactyly, hypoplasia or aplasia of nails, and dysmorphic craniofacial features (such as prominent forehead, low-set and malformed ears, short and flat nose, lobulated tongue, micrognathia, and cleft lip/palate). Additional reported manifestations include urogenital, gastrointestinal, cardiovascular, and cerebral malformations, among others. The condition is fatal in the neonatal period.

Associated genes (3):
- DYNC2H1 (dynein cytoplasmic 2 heavy chain 1): disease-causing germline mutation(s), PMID:22791528 PMID:21211617 PMID:22499340
- IFT54 (intraflagellar transport 54): disease-causing germline mutation(s), PMID:29068549
- NEK1 (NIMA related kinase 1): disease-causing germline mutation(s), PMID:22791528 PMID:22499340 PMID:21211617

Identifier: ORPHA:93269
Parent terms: is a Short rib-polydactyly syndrome
